Relations of Homo sapiens ABCG8 in MSigDB transcription factor motif sets, through Pathway Commons

ABCG8 has its expression controlled by GATA1; GATA3; LMO2; NR3C1.